Synaptic term: maintenance of postsynaptic density structure
Species: Homo sapiens
Database: SynGO expert annotations, shown on human orthologs
Identifier: GO:0099562
Parent terms: under maintenance of postsynaptic specialization structure

Genes annotated directly (6):
- ARF6 (ARF GTPase 6): (Cultured neurons, RNAi / shRNA, Over-expression, Confocal) PMID 16672654
- CSMD2 (CUB and Sushi multiple domains 2): (Cultured neurons, Over-expression, Confocal) PMID 31068362
- DGKZ (diacylglycerol kinase zeta): (Intact tissue, Cultured neurons, Genetic transformation, RNAi / shRNA, Confocal, Whole-cell patch clamp, Western blot) PMID 19229292
- PRICKLE1 (prickle planar cell polarity protein 1): (Cultured neurons, Antibody, Genetic transformation, Super resolution, Confocal) PMID 34613779
- PRICKLE2 (prickle planar cell polarity protein 2): (Cultured neurons, Antibody, Genetic transformation, Super resolution, Confocal) PMID 34613779
- PSD (pleckstrin and Sec7 domain containing): (Cultured neurons, RNAi / shRNA, Over-expression, Confocal) PMID 16672654
